B cell, Kidney
Mus musculus, CellMarker 2.0

Cell Ontology: CL:0000236
Papers: Single-cell transcriptomics of the mouse kidney reveals potential cellular targets of kidney disease. Science (New York, N.Y.) 2018 (PMID 29622724) | Representation and relative abundance of cell-type selective markers in whole-kidney RNA-Seq data. Kidney international 2019 (PMID 30826016) | Single-Cell Profiling Reveals Sex, Lineage, and Regional Diversity in the Mouse Kidney. Developmental cell 2019 (PMID 31689386) | Systematic assessment of tissue dissociation and storage biases in single-cell and single-nucleus RNA-seq workflows. Genome biology 2020 (PMID 32487174) | Kidney Single-Cell Atlas Reveals Myeloid Heterogeneity in Progression and Regression of Kidney Disease. Journal of the American Society of Nephrology : JASN 2020 (PMID 32978267) | Single-Cell RNA Sequencing Reveals the Immunological Profiles of Renal Allograft Rejection in Mice. Frontiers in immunology 2021 (PMID 34367152) | CD153/CD30 signaling promotes age-dependent tertiary lymphoid tissue expansion and kidney injury. The Journal of clinical investigation 2021 (PMID 34813503) | A Comprehensive Immune Cell Atlas of Cystic Kidney Disease Reveals the Involvement of Adaptive Immune Cells in Injury-Mediated Cyst Progression in Mice. Journal of the American Society of Nephrology : JASN 2022 (PMID 35110364)
Tissue: Kidney
Condition: normal

Marker genes (74):
- Igkc (immunoglobulin kappa constant): experiment (PMID 35110364)
- Blnk (B cell linker): single-cell sequencing (PMID 29622724)
- Jchain (immunoglobulin joining chain): single-cell sequencing (PMID 29622724)
- Tnfrsf13b (tumor necrosis factor receptor superfamily, member 13b): single-cell sequencing (PMID 29622724)
- H2-DMb2 (histocompatibility 2, class II, locus Mb2): experiment (PMID 35133983); single-cell sequencing (PMID 29622724)
- Krtcap2 (keratinocyte associated protein 2): single-cell sequencing (PMID 29622724)
- Fchsd2 (FCH and double SH3 domains 2): single-cell sequencing (PMID 29622724)
- Pou2af1 (POU domain, class 2, associating factor 1): single-cell sequencing (PMID 29622724)
- Creld2 (cysteine-rich with EGF-like domains 2): single-cell sequencing (PMID 29622724)
- Derl3 (Der1-like domain family, member 3): single-cell sequencing (PMID 29622724)
- Pafah1b3 (platelet-activating factor acetylhydrolase, isoform 1b, subunit 3): single-cell sequencing (PMID 29622724)
- Manf (mesencephalic astrocyte-derived neurotrophic factor): single-cell sequencing (PMID 29622724)
- Fcrla (Fc receptor-like A): single-cell sequencing (PMID 29622724)
- Cd79a (CD79A antigen (immunoglobulin-associated alpha)): experiment (PMID 32978267)
- Scd1 (stearoyl-Coenzyme A desaturase 1): single-cell sequencing (PMID 29622724)
- Srp9 (signal recognition particle 9): single-cell sequencing (PMID 29622724)
- Pax5 (paired box 5): single-cell sequencing (PMID 29622724)
- Gm30211 (predicted gene, 30211): reported as Gm43291; single-cell sequencing (PMID 29622724)
- Iglc2 (immunoglobulin lambda constant 2): experiment (PMID 35133983)
- Cmah (cytidine monophospho-N-acetylneuraminic acid hydroxylase): single-cell sequencing (PMID 29622724)
- Smap2 (small ArfGAP 2): single-cell sequencing (PMID 29622724)
- Sec11c (SEC11 homolog C, signal peptidase complex subunit): single-cell sequencing (PMID 29622724)
- Fkbp11 (FK506 binding protein 11): single-cell sequencing (PMID 29622724)
- Pold4 (polymerase (DNA-directed), delta 4): single-cell sequencing (PMID 29622724)
- Ms4a1 (membrane-spanning 4-domains, subfamily A, member 1): experiment (PMID 35133983); single-cell sequencing (PMID 29622724)
- Tnfrsf13c (tumor necrosis factor receptor superfamily, member 13c): single-cell sequencing (PMID 29622724)
- Mzb1 (marginal zone B and B1 cell-specific protein 1): single-cell sequencing (PMID 29622724)
- Siglecg (sialic acid binding Ig-like lectin G): single-cell sequencing (PMID 29622724)
- Snx2 (sorting nexin 2): single-cell sequencing (PMID 29622724)
- Gm31243 (predicted gene, 31243): reported as Gm43603; single-cell sequencing (PMID 29622724)
- Sdf2l1 (stromal cell-derived factor 2-like 1): single-cell sequencing (PMID 29622724)
- Tnfrsf17 (tumor necrosis factor receptor superfamily, member 17): single-cell sequencing (PMID 29622724)
- Ptp4a3 (protein tyrosine phosphatase 4a3): single-cell sequencing (PMID 29622724)
- Sec61a1 (SEC61 translocon subunit alpha 1): single-cell sequencing (PMID 29622724)
- Ebf1 (early B cell factor 1): single-cell sequencing (PMID 29622724)
- Cd22 (CD22 antigen): single-cell sequencing (PMID 29622724)
- Txndc11 (thioredoxin domain containing 11): single-cell sequencing (PMID 29622724)
- Rexo2 (RNA exonuclease 2): single-cell sequencing (PMID 29622724)
- Tent5c (terminal nucleotidyltransferase 5C): reported as Fam46c; single-cell sequencing (PMID 29622724)
- Dnajc3 (DnaJ heat shock protein family (Hsp40) member C3): single-cell sequencing (PMID 29622724)
- Trp53inp1 (transformation related protein 53 inducible nuclear protein 1): single-cell sequencing (PMID 29622724)
- Spcs3 (signal peptidase complex subunit 3 homolog (S. cerevisiae)): single-cell sequencing (PMID 29622724)
- Ssr4 (signal sequence receptor, delta): single-cell sequencing (PMID 29622724)
- Fcmr (Fc fragment of IgM receptor): single-cell sequencing (PMID 29622724)
- Gm8369 (predicted gene 8369): single-cell sequencing (PMID 29622724)
- Spib (Spi-B transcription factor (Spi-1/PU.1 related)): single-cell sequencing (PMID 29622724)
- Btla (B and T lymphocyte associated): single-cell sequencing (PMID 29622724)
- Eaf2 (ELL associated factor 2): single-cell sequencing (PMID 29622724)
- Serp1 (stress-associated endoplasmic reticulum protein 1): single-cell sequencing (PMID 29622724)
- H2-Ob (histocompatibility 2, O region beta locus): single-cell sequencing (PMID 29622724)
- Vpreb3 (V-set pre-B cell surrogate light chain 3): single-cell sequencing (PMID 29622724)
- H2-Oa (histocompatibility 2, O region alpha locus): single-cell sequencing (PMID 29622724)
- Edem1 (ER degradation enhancer, mannosidase alpha-like 1): single-cell sequencing (PMID 29622724)
- Sec61b (SEC61 translocon subunit beta): single-cell sequencing (PMID 29622724)
- Hvcn1 (hydrogen voltage-gated channel 1): single-cell sequencing (PMID 29622724)
- Slpi (secretory leukocyte peptidase inhibitor): single-cell sequencing (PMID 29622724)
- Hsp90b1 (heat shock protein 90, beta (Grp94), member 1): single-cell sequencing (PMID 29622724)
- Mef2c (myocyte enhancer factor 2C): single-cell sequencing (PMID 29622724)
- Bank1 (B cell scaffold protein with ankyrin repeats 1): single-cell sequencing (PMID 29622724)
- Cd79b (CD79B antigen): experiment (PMID 30826016, 32487174, 34367152, 35133983); single-cell sequencing (PMID 29622724)
- Cd19 (CD19 antigen): experiment (PMID 30826016); single-cell sequencing (PMID 29622724)
- H13 (histocompatibility 13): single-cell sequencing (PMID 29622724)
- Ckap4 (cytoskeleton-associated protein 4): single-cell sequencing (PMID 29622724)
- Xbp1 (X-box binding protein 1): single-cell sequencing (PMID 29622724)
- Cr2 (complement receptor 2): experiment (PMID 34813503)
- Edem2 (ER degradation enhancer, mannosidase alpha-like 2): single-cell sequencing (PMID 29622724)
- Tbx21 (T-box 21): experiment (PMID 34813503)
- Txndc5 (thioredoxin domain containing 5): single-cell sequencing (PMID 29622724)
- Cd37 (CD37 antigen): single-cell sequencing (PMID 29622724)
- Hspa5 (heat shock protein family A (Hsp70) member 5): single-cell sequencing (PMID 29622724)
- Prdx4 (peroxiredoxin 4): single-cell sequencing (PMID 29622724)
- Ly6d (lymphocyte antigen 6 family member D): experiment (PMID 35133983); single-cell sequencing (PMID 29622724)
- Ralgps2 (Ral GEF with PH domain and SH3 binding motif 2): single-cell sequencing (PMID 29622724)
- 4930523C07Rik (RIKEN cDNA 4930523C07 gene): single-cell sequencing (PMID 29622724)
